GO term: mitochondrion-derived vesicle
Species: Gallus gallus
Database: Gene Ontology annotations
Description: A vesicle derived via budding from a mitochondrion. These vesicles often contain inner membrane and, much more rarely, cristae.
Identifier: GO:0099073
Synonyms: MDV
Parent terms: is a cytoplasmic vesicle
Aspect: cellular component
Evidence codes: IEA electronic annotation

Genes annotated directly (3):
- VPS35 (VPS35 retromer complex component): located in, IEA
- PARK2 (parkin RBR E3 ubiquitin protein ligase): colocalizes with, IEA
- DNM1L (dynamin 1 like): colocalizes with, IEA
